Disease: autosomal recessive limb-girdle muscular dystrophy type 2D
Species: Drosophila melanogaster
Database: Alliance of Genome Resources disease annotations
Description: An autosomal recessive limb-girdle muscular dystrophy that has material basis in homozygous or compound heterozygous mutation in the alpha-sarcoglycan gene (SGCA) on chromosome 17q.
Identifier: DOID:0110278
Synonyms: adhalinopathies; alpha-sarcoglycanopathies; alpha-sarcoglycanopathy; DMDA2; Duchenne-like autosomal recessive muscular dystrophy type 2; LGMD2D
Parent terms: is a cardiomyopathy; is a autosomal recessive limb-girdle muscular dystrophy; is a Respiration Disorders
Evidence codes: IEA electronic annotation

Associated genes (2):
- Dg (Dystroglycan): implicated via orthology, IEA based on DAG1 (Hsa)
- Scgalpha (Sarcoglycan alpha): implicated via orthology, IEA based on SGCA (Hsa), Sgca (Mmu)
